microRNA set: UUGUUCG
Species: Mus musculus
Database: miEAA, miRBase Seed family mature

microRNAs (1):
- mmu-miR-375-3p
